# PURG (purine rich element binding protein G)

Organism: Homo sapiens
Source: ChEA3, GTEx co-expression library
Content: the 300 genes whose expression follows the factor's most closely across GTEx samples

Co-expressed genes (300):
FBXO44, SPTBN4, TRIM9, TRIM46, RIPPLY2, ELAVL3, RHBDL1, SAMD14, LZTS3, CACNA1B, GPR137C, SALL2, GDI1, BEND6, SRGAP3, SLC12A5, PAK5, CDH10, ADGRB3, GRIA4, ATP6V1G2, NRXN2, ADD2, PAX6, NTM,
CRTC1, CAMK2B, ACTL6B, DNM3, CNKSR2, SPOCK2, CLVS2, APBB1, PRRT1, TTBK1, MAPK8IP2, SLC35F3, GPR162, RIT2, CLASP2, B4GALNT1, APBA2, KCNJ9, ADAM22, TRPM3, STX1B, GPR158, ACSL6, B4GALNT4, PDZD7,
AMER3, PHYHIP, GRIK2, CPT1C, UNC80, GALNT13, CACNB4, KCNQ2, PWAR6, SRRM3, IQSEC3, ASIC1, CLIP3, ANK2, AP3B2, CORO2B, PPP2R5B, APC2, SH3GL2, JAKMIP2, CELF4, RALYL, NDRG3, REEP2, PRRT2,
KLC1, SNAP91, FAM131B, TMEM240, LINC01284, SEZ6, RNF112, KIAA0513, NDRG4, GOLGA7B, BSN, ANKRD13B, ABCG4, MYT1, OPCML, C20orf203, CA10, C14orf132, IGLON5, FAM241B, ATP2B2, YPEL4, STXBP1, KCND2, SV2A,
IGSF21, SCRN1, PCLO, PVALEF, MAGEE2, CACNG2, ADGRL1, KCTD8, CAMTA1, CACNG7, TMEM178A, CALN1, RGS7, MAPT, GPM6A, SCN2A, KCNA1, FGF17, ENO2, SNAP25-AS1, KNDC1, HTR5A, SYNGR1, LGI1, BRINP1,
FRRS1L, SRRM4, MEGF11, FUT9, NMNAT2, SPTAN1, GABBR1, RAB26, DENND6B, TMEM132E, SYT3, PPM1H, ATP1B2, TMEM59L, CEND1, KCNA2, SLC8A2, PDZD4, SCN2B, FAM171A2, ATP6V0E2, ARHGAP21, SMIM13, CALM1, RNFT2,
CADM3, SYT11, FSD1, BEGAIN, JPH4, SCAMP5, TUBB4A, SYT9, ATP2B3, KCTD2, CELF5, PRKCZ, LINC00641, CRMP1, KLC2, KIAA0319, CLSTN1, RTN1, NAT14, TERF2IP, PRR36, PSD3, RIMS1, TMEM145, LINC01516,
CNTN1, CRB1, PTPRD, GRM1, CAMK4, CA11, GABRD, RGS11, LRRC4B, NDST3, TFAP2E, DISP2, GABRB2, STMN3, MAST1, GRIA2, KHDC1, CCSAP, GDAP1, PHEX-AS1, GDAP1L1, UBAP1L, DGCR5, CPNE6, LSAMP,
CERS5, KIF5C, DLG4, GPR19, ICA1L, GRIPAP1, IGDCC3, EFR3B, CDH18, PIANP, MAPK8IP3, STXBP5L, TSPYL4, SYT4, PTPRR, TMEM151B, CLVS1, WASF3, ZFYVE28, PABPC1L2A, DIRAS2, NAP1L2, LHFPL4, DNM1, SNAP25,
CDH22, GRIN2C, MYT1L, FSTL5, UNC5A, KCNC1, RASGRF1, KCTD6, IGSF8, EID2B, VSX1, TCEAL6, MGAT3, CADM2, SEPTIN3, MICU3, CPLX2, RUNDC3A, KCNT1, RBFOX3, GALNT9, TMEM161B-DT, BRSK2, LINC02693, HTR5A-AS1,
ARK2C, NYAP1, TCEAL5, TCEAL2, TCEA2, TSPAN7, ASIC3, LMTK3, TRIM67, AGAP2, DPP6, VSTM2B, CDIP1, SCN3A, SMIM18, GNAO1, GRIN1, FAM169A, ADAM11, MIR9-2HG, CELSR3, LRRC3B, NOL4, LINC01750, IQSEC2,
FAIM2, RAB39B, BTBD8, KRT222, ACAP3, MAPK9, NEUROD2, LRRTM2, ZIC3, VPS53, KIF3A, TMEM132A, IGIP, VAMP2, MYO5A, GPRASP3, FAM168A, PODXL2, AAK1, SLC6A7, RUFY2, CEP15, GDPD1, NAP1L3, ALDOC
